Organism: Mus musculus
Source: miEAA, miRTarBase mature

microRNAs (4):
- mmu-miR-1192
- mmu-miR-466l-3p
- mmu-miR-495-3p
- mmu-miR-758-3p

microRNA set: Elavl1
